Organism: Homo sapiens
Source: Enrichr library PFOCR Pathways 2023
Set type: genes read from a pathway figure of a published paper
Resource: https://pfocr.wikipathways.org/

Genes (9):
- PCSK9 (proprotein convertase subtilisin/kexin type 9)
- LDLR (low density lipoprotein receptor)
- CETP (cholesteryl ester transfer protein)
- ABCG5 (ATP binding cassette subfamily G member 5)
- ACAT2 (acetyl-CoA acetyltransferase 2)
- ALB (albumin)
- ABCG8 (ATP binding cassette subfamily G member 8)
- ACAT3
- NPC1L1 (NPC1 like intracellular cholesterol transporter 1)

Gene list: PMC4485953 F2
Study: PMC4485953
